# congenital myasthenic syndrome

Organism: Caenorhabditis elegans
Source: Alliance of Genome Resources disease annotations
Evidence codes: IEA electronic annotation; IMP mutant phenotype

A neuromuscular junction disease that is characterized by weakness and easy fatiguability resulting from a genetic defect at the junction where the nerve stimulates muscle activity that result in muscle weakness and may affect nerve cells (presynaptic), muscle cells (postsynaptic) or the space between nerve and muscle cells (synaptic).

Associated genes (12):
- acr-12 (AcetylCholine Receptor): implicated via orthology, IEA based on chrna1 (Dre)
- acr-8 (AcetylCholine Receptor): implicated via orthology, IEA based on chrna1 (Dre)
- cha-1 (Choline O-acetyltransferase): implicated via orthology, IEA based on chata (Dre)
- hum-7 (Unconventional myosin-IXa-like): implicated via orthology, IEA based on MYO9A (Hsa)
- K11H3.3 (Putative tricarboxylate transport protein, mitochondrial): implicated via orthology, IEA based on SLC25A1 (Hsa)
- snb-1 (Synaptobrevin-1): implicated via orthology, IEA based on VAMP1 (Hsa)
- snb-2 (V-SNARE coiled-coil homology domain-containing protein): implicated via orthology, IEA based on VAMP1 (Hsa)
- snt-1 (C2 domain-containing protein;Synaptotagmin-1): implicated via orthology, IEA based on SYT2 (Hsa), Syt1 (Dme)
- snt-2 (Synaptotagmin 2): implicated via orthology, IEA based on SYT2 (Hsa)
- snt-3 (C2 domain-containing protein): implicated via orthology, IEA based on SYT2 (Hsa)
- unc-63 (Acetylcholine receptor subunit alpha-type unc-63): implicated, IMP (x26) PMID:20966081; IMP (x37) PMID:20966081
- Y37B11A.3 (Citrate transport protein): implicated via orthology, IEA based on SLC25A1 (Hsa)

Further genes annotated to more specific terms (17):
acr-3, agr-1, algn-14, algn-2, algn-7, cho-1, col-135, col-99, gfat-1, gfat-2, lev-8, ric-4, rig-6, rpy-1, soc-3, unc-17, unc-38

Identifier: DOID:3635
Synonyms: congenital myasthenia; congenital myasthenia gravi; congenital myasthenia gravis; congenital myasthenic syndrome, dominant/recessive; congenital myasthenic syndromes; congenital slow-channel myasthenic syndrome
Parent terms: is a physical disorder; is a neuromuscular junction disease
Child terms with annotated genes: Compton-North congenital myopathy (1); congenital myasthenic syndrome 8 (1); congenital myasthenic syndrome 15 (1); congenital myasthenic syndrome 7 (3); congenital myasthenic syndrome 12 (2); congenital myasthenic syndrome 20 (1); congenital myasthenic syndrome 1A (4); congenital myasthenic syndrome 3C (1); congenital myasthenic syndrome 3B (1); congenital myasthenic syndrome 3A (1); congenital myasthenic syndrome 10 (1); congenital myasthenic syndrome 14 (1); congenital myasthenic syndrome 6 (1); congenital myasthenic syndrome 21 (1); congenital myasthenic syndrome 19 (2); congenital myasthenic syndrome 11 (1); congenital myasthenic syndrome 13 (1); congenital myasthenic syndrome 2C (1); congenital myasthenic syndrome 2A (1); developmental and epileptic encephalopathy 117 (1); Congenital Myasthenic Syndrome, Fast-Channel (5); Congenital Myasthenic Syndrome, with Facial Dysmorphism, associated with Acetylcholine Receptor Deficiency (2); congenital myasthenic syndrome 4 (1)
